S-methylmethionine cycle
Mus musculus, Gene Ontology annotations

A cyclic series of interconversions involving S-methyl-L-methionine, S-adenosyl-L-homocysteine, S-adenosyl-L-methionine, L-homocysteine, and L-methionine. Converts the methionine group of adenosylmethionine back to free methionine, and may serve regulate the cellular adenosylmethionine level.

Identifier: GO:0033528
Parent terms: is a S-methylmethionine metabolic process
Aspect: biological process
Evidence codes: IDA direct assay

Genes annotated directly (1):
- Ahcy (S-adenosylhomocysteine hydrolase): acts upstream of or within, IDA PMID:12023972
